Organism: Homo sapiens
Source: Enrichr library Rare Diseases AutoRIF Gene Lists
Set type: genes associated with a disease
Resource: https://amp.pharm.mssm.edu/geneshot/

Genes (40):
ADNP, AGA, AMACR, APC, BAD, BBS10, C3, CASP3, CASP7, CASP8, CBLIF, CD4, CD68, CD79A, CDX2, CEACAM5, ECD, FAP, FAS, FGF23, FRY, GAN, HERC2, HGD, IL5,
KY, MAL, MSC, MUC2, MUC5AC, MUC6, NOD2, NOS2, PDZK1IP1, PHB1, PREP, PYCARD, REG4, TGFB1, TSLP

Set: Crohn's disease of the esophagus
